HP_CAFE_AU_LAIT_SPOT
Homo sapiens, MSigDB 2026.2.Hs, Human Phenotype Ontology

Cafe-au-lait spot. Cafe-au-lait spots are hyperpigmented lesions that can vary in color from light brown to dark brown with smooth borders and having a size of 1.5 cm or more in adults and 0.5 cm or more in children. [https://orcid.org/0000-0002-0736-9199]

Exact source: HP:0000957

Members (135):
- ABCB6 (ATP binding cassette subfamily B member 6 (LAN blood group))
- ABCC9 (ATP binding cassette subfamily C member 9)
- AKT1 (AKT serine/threonine kinase 1)
- ANAPC1 (anaphase promoting complex subunit 1)
- ARL6IP6 (ARF like GTPase 6 interacting protein 6)
- ATM (ATM serine/threonine kinase)
- BLM (BLM RecQ like helicase)
- BRAF (B-Raf proto-oncogene, serine/threonine kinase)
- BRCA1 (BRCA1 DNA repair associated)
- BRCA2 (BRCA2 DNA repair associated)
- BRIP1 (BRCA1 interacting DNA helicase 1)
- BUB1 (BUB1 mitotic checkpoint serine/threonine kinase)
- BUB1B (BUB1 mitotic checkpoint serine/threonine kinase B)
- BUB3 (BUB3 mitotic checkpoint protein)
- CACHD1 (cache domain containing 1)
- CAPRIN1 (cell cycle associated protein 1)
- CBL (Cbl proto-oncogene)
- CDK4 (cyclin dependent kinase 4)
- CDKN1C (cyclin dependent kinase inhibitor 1C)
- CEP57 (centrosomal protein 57)
- CHD8 (chromodomain helicase DNA binding protein 8)
- CIB1 (calcium and integrin binding 1)
- CLCN7 (Cl-/H+ antiporter 7)
- COPB1 (coat protein complex I subunit beta 1)
- CREBBP (CREB binding lysine acetyltransferase)
- CRNKL1 (crooked neck pre-mRNA splicing factor 1)
- CWC27 (CWC27 spliceosome associated cyclophilin)
- DHX30 (DExH-box helicase 30)
- DOT1L (DOT1 like histone lysine methyltransferase)
- EP300 (EP300 lysine acetyltransferase)
- ERCC4 (ERCC excision repair 4, endonuclease catalytic subunit)
- ESCO2 (establishment of sister chromatid cohesion N-acetyltransferase 2)
- FAAP100 (FA core complex associated protein 100)
- FANCA (FA complementation group A)
- FANCB (FA complementation group B)
- FANCC (FA complementation group C)
- FANCD2 (FA complementation group D2)
- FANCE (FA complementation group E)
- FANCF (FA complementation group F)
- FANCG (FA complementation group G)
- FANCI (FA complementation group I)
- FANCL (FA complementation group L)
- FANCM (FA complementation group M)
- GINS3 (GINS complex subunit 3)
- GNA11 (G protein subunit alpha 11)
- GNB2 (G protein subunit beta 2)
- H4C5 (H4 clustered histone 5)
- HEPACAM (hepatic and glial cell adhesion molecule)
- HMGA2 (high mobility group AT-hook 2)
- IFNG (interferon gamma)
- IGF1 (insulin like growth factor 1)
- IGF2 (insulin like growth factor 2)
- IL7 (interleukin 7)
- IRF1 (interferon regulatory factor 1)
- KDM5C (lysine demethylase 5C)
- KDM6A (lysine demethylase 6A)
- KDM6B (lysine demethylase 6B)
- KIF1B (kinesin family member 1B)
- KITLG (KIT ligand)
- KMT2D (lysine methyltransferase 2D)
- KRAS (KRas proto-oncogene, GTPase)
- LRRC7 (leucine rich repeat containing 7)
- LZTR1 (leucine zipper like post translational regulator 1)
- MAD2L2 (mitotic arrest deficient 2 like 2)
- MAN1B1 (mannosidase alpha class 1B member 1)
- MAP2K1 (mitogen-activated protein kinase kinase 1)
- MAP2K2 (mitogen-activated protein kinase kinase 2)
- MAPK1 (mitogen-activated protein kinase 1)
- MAX (MYC associated transcriptional regulator X)
- MDGA2 (MAM domain containing glycosylphosphatidylinositol anchor 2)
- MED12 (mediator complex subunit 12)
- MEN1 (menin 1)
- MLH1 (mutL homolog 1)
- MSH2 (mutS homolog 2)
- MSH6 (mutS homolog 6)
- MTOR (mechanistic target of rapamycin kinase)
- NAV3 (neuron navigator 3)
- NBN (nibrin)
- NDC1 (NDC1 transmembrane nucleoporin)
- NF1 (neurofibromin 1)
- NF2 (NF2, moesin-ezrin-radixin like (MERLIN) tumor suppressor)
- NRAS (NRAS proto-oncogene, GTPase)
- PALB2 (partner and localizer of BRCA2)
- PCNT (pericentrin)
- PDE11A (phosphodiesterase 11A)
- PHIP (PHIP subunit of CUL4-Ring ligase complex)
- PLAG1 (PLAG1 zinc finger)
- PLXND1 (plexin D1)
- PMS2 (PMS1 homolog 2, mismatch repair system component)
- POLE (DNA polymerase epsilon, catalytic subunit)
- PPP1CB (protein phosphatase 1 catalytic subunit beta)
- PRKAR1A (protein kinase cAMP-dependent type I regulatory subunit alpha)
- PTEN (phosphatase and tensin homolog)
- PTPN11 (protein tyrosine phosphatase non-receptor type 11)
- RAD51 (RAD51 recombinase)
- RAD51C (RAD51 paralog C)
- RAF1 (Raf-1 proto-oncogene, serine/threonine kinase)
- RBBP8 (RB binding protein 8, endonuclease)
- RERE (arginine-glutamic acid dipeptide repeats)
- RET (ret proto-oncogene)
- REV3L (REV3 like, DNA directed polymerase zeta catalytic subunit)
- RFWD3 (ring finger and WD repeat domain 3)
- RFX7 (regulatory factor X7)
- SET (SET nuclear proto-oncogene)
- SH3PXD2B (SH3 and PX domains 2B)
- SHOC2 (SHOC2 leucine rich repeat scaffold protein)
- SKIC2 (SKI2 subunit of superkiller complex)
- SKIC3 (SKI3 subunit of superkiller complex)
- SLC9A1 (solute carrier family 9 member A1)
- SLF2 (SMC5/6 complex localization factor 2)
- SLX4 (SLX4 structure-specific endonuclease subunit)
- SMARCA2 (SWI/SNF related BAF chromatin remodeling complex subunit ATPase 2)
- SOX10 (SRY-box transcription factor 10)
- SPRED1 (sprouty related EVH1 domain containing 1)
- STEAP3 (STEAP3 metalloreductase)
- TAF4 (TATA-box binding protein associated factor 4)
- TMC6 (transmembrane channel like 6)
- TMC8 (transmembrane channel like 8)
- TMEM127 (transmembrane protein 127)
- TOMM7 (translocase of outer mitochondrial membrane 7)
- TOP3A (DNA topoisomerase III alpha)
- TP63 (tumor protein p63)
- TRIP13 (thyroid hormone receptor interactor 13)
- TSC1 (TSC complex subunit 1)
- TSC2 (TSC complex subunit 2)
- TWIST2 (twist family bHLH transcription factor 2)
- UBAP2L (ubiquitin associated protein 2 like)
- UBE2T (ubiquitin conjugating enzyme E2 T)
- UBR1 (ubiquitin protein ligase E3 component n-recognin 1)
- UBR5 (ubiquitin protein ligase E3 component n-recognin 5)
- VHL (von Hippel-Lindau tumor suppressor)
- WASF1 (WASP family member 1)
- WBP11 (WW domain binding protein 11)
- XRCC2 (X-ray repair cross complementing 2)
- YWHAZ (tyrosine 3-monooxygenase/tryptophan 5-monooxygenase activation protein zeta)
